Phenotype: decreased protein degradation during sporulation
Species: Schizosaccharomyces pombe
Database: PomBase single-locus phenotype annotations
Description: A cellular process phenotype in which the occurrence of protein degradation is decreased during sporulation.
Identifier: FYPO:0004930
Synonyms: decreased protein catabolic process during sporulation; decreased protein catabolism during sporulation; reduced protein degradation during sporulation
Parent terms: is a decreased protein degradation

Genes whose perturbation gives this phenotype (1):
- mug28 (RNA-binding protein Mug28, implicated in mRNA processing): mug28delta (deletion, microscopy) PMID:20410137
